Relations of Homo sapiens DPPA2 in curated interaction databases, through Pathway Commons

DPPA2 interacts with AP2M1 (IntAct/BioGRID/HPRD) [PMID 16189514]; DPPA4 (IntAct/BioGRID/HPRD) [PMID 16189514, 26687479]; DVL2 (IntAct/BioGRID/HPRD) [PMID 16189514]; DVL3 (IntAct/BioGRID/HPRD) [PMID 16189514]; EIF1AD (BioGRID) [PMID 21516116]; FGF12 (BioGRID) [PMID 21516116]; FGFR3 (IntAct) [PMID 32814053]; FXR2 (IntAct/BioGRID/HPRD) [PMID 16189514]; GRIN2C (IntAct) [PMID 32814053]; GSN (IntAct) [PMID 32814053]; MCM10 (IntAct/BioGRID/HPRD) [PMID 16189514]; MOAP1 (IntAct/BioGRID/HPRD) [PMID 16189514]; PBXIP1 (IntAct/BioGRID/HPRD) [PMID 16189514]; PCGF1 (BioGRID) [PMID 26687479]; PLOD3 (IntAct/BioGRID/HPRD) [PMID 16189514]; SDCBP2 (IntAct/BioGRID/HPRD) [PMID 16189514]; SETD5 (IntAct/BioGRID/HPRD) [PMID 16189514]; SPOP (IntAct/BioGRID/HPRD) [PMID 16189514, 33862460]; U2AF2 (IntAct/BioGRID/HPRD) [PMID 16189514]; UBE2I (BioGRID) [PMID 32296183]; UBQLN1 (IntAct) [PMID 32814053]; VTA1 (IntAct/BioGRID/HPRD) [PMID 16189514]; ZCCHC10 (IntAct/BioGRID/HPRD) [PMID 16189514]; ZNF250 (IntAct/BioGRID/HPRD) [PMID 16189514].